Organism: Homo sapiens
Source: Enrichr library lncHUB lncRNA Co-Expression
Set type: genes whose expression correlates most with the named gene across public RNA-seq samples
Resource: https://amp.pharm.mssm.edu/lnchub/

Genes (100):
AGAP9, AMPH, ANGPTL2, ANKAR, ANKRD18A, ANKRD36, ANKRD36B, ANKRD61, ARL13A, ASPN, AZU1, BASP1, BTBD18, C6orf163, CCSER1, CD160, CEBPE, CIMAP1A, CLTCL1, CST7, CTSG, DGKH, EGFL6, ELANE, FSIP2,
GCNT7, GPR18, GPR52, GXYLT2, HRH4, HSPA12B, IFNA4, INO80D, LCOR, LGI2, LRTM3, MAFB, MEGF6, METRNL, MMP2, N4BP2L2, NEBL, OCLM, OR10C1, OR13C8, OR1S1, OR1S2, OR4X1, OR6K6, OR8U3,
P4HA3, PBOV1, POSTN, POU5F2, PRSS48, RAB44, RC3H1, RFX8, RGS3, RNASE3, SPATA31G1, SPDYE1, SPDYE16, SPDYE5, TAMM41, TAS2R13, TAS2R19, TAS2R3, TAS2R30, TAS2R4, TAS2R46, TAS2R50, TENM3, TIMP2, TMEM244,
TRIM13, TYW5, USP17L11, USP17L12, USP17L13, USP17L15, USP17L17, USP17L18, USP17L19, USP17L20, USP17L21, USP17L22, USP17L23, USP17L24, USP17L25, USP17L26, USP17L27, USP17L28, USP17L29, USP17L30, USP17L5, VHLL, ZNF460, ZNF521, ZNF91

Gene list: LINC01734
